microRNA set: MIR671
Species: Homo sapiens
Database: miEAA, miRTarBase mature

microRNAs (1):
hsa-miR-98-5p
